Organism: Homo sapiens
Source: Harmonizome dataset GO Biological Process Annotations 2015
Set type: biological process

Genes (1):
- WNT7B (Wnt family member 7B)

Gene set: lobar bronchus development
The biological process whose specific outcome is the progression of a lobar bronchus from an initial condition to its mature state. This process begins with the formation of the lobar bronchus and ends with the mature structure. The lobar bronchus is the major airway within the respiratory tree that starts by division of the principal bronchi on both sides and ends at the point of its own subdivision into tertiary or segmental bronchi. (Gene Ontology, GO_0060482)
Link: http://amigo.geneontology.org/amigo/term/GO:0060482
